Indole-based analog 13
Homo sapiens, DGIdb

Targets (4):
- CDK4 (cyclin dependent kinase 4): TTD
- CDK1 (cyclin dependent kinase 1): TTD
- CDK9 (cyclin dependent kinase 9): TTD
- CDK2 (cyclin dependent kinase 2): TTD
